GO term: oligosaccharyltransferase complex B
Species: Sus scrofa
Database: Gene Ontology annotations
Description: An oligosaccharyltransferase complex that contains STT3B as the catalytic subunit.
Identifier: GO:0160227
Synonyms: OST-B
Parent terms: is a oligosaccharyltransferase complex
Aspect: cellular component
Evidence codes: IEA electronic annotation

Genes annotated directly: part of, IEA (6):
- TMEM258 (transmembrane protein 258)
- DAD1 (defender against cell death 1)
- STT3B (STT3 oligosaccharyltransferase complex catalytic subunit B)
- OST4 (oligosaccharyltransferase complex subunit 4, non-catalytic)
- MAGT1 (magnesium transporter 1)
- RPN1 (ribophorin I)
